increased protein localization to heterochromatin at centromere inner repeat
Schizosaccharomyces pombe, PomBase single-locus phenotype annotations

A cell phenotype observed in the vegetative growth phase of the life cycle in which the localization of a protein to chromatin at centromere inner repeat regions is increased.

Identifier: FYPO:0006300
Synonyms: increased protein localisation to chromatin at centromere inner repeat; increased protein localization to chromatin at centromere imr; increased protein localization to chromatin at centromere inner repeat during vegetative growth
Parent terms: is a increased protein localization to chromatin during vegetative growth; is a increased protein localization to pericentric heterochromatin during vegetative growth

Genes whose perturbation gives this phenotype (7):
- eri1 (double-strand siRNA ribonuclease Eri1): eri1delta (deletion, Chromatin immunoprecipitation experiment) PMID:16797182
- mit1 (SHREC complex ATP-dependent chromatin remodeller Mit1): mit1delta (deletion, Chromatin immunoprecipitation experiment) PMID:19111658
- swi6 (heterochromatin (HP1) family chromodomain protein Swi6): swi6delta (deletion, Chromatin immunoprecipitation experiment) PMID:19111658
- clr2 (SHREC complex subunit Clr2): clr2delta (deletion, Chromatin immunoprecipitation experiment) PMID:19111658
- clr3 (class 2 histone deacetylase Clr3): clr3delta (deletion, Chromatin immunoprecipitation experiment) PMID:19111658
- chp2 (heterochromatin (HP1) family chromodomain protein Chp2): chp2delta (deletion, Chromatin immunoprecipitation experiment) PMID:19111658
- clr1 (SHREC complex intermodule linker subunit Clr1): clr1delta (deletion, Chromatin immunoprecipitation experiment) PMID:19111658
